Organism: Homo sapiens
Source: miEAA, NPInter precursor

microRNAs (1):
- hsa-mir-30c-1

microRNA set: RP11-567I13.1
